PNPLA8
Homo sapiens, miEAA, miRTarBase mature

microRNAs (2):
- hsa-miR-155-5p
- hsa-miR-218-5p
